# cataract 27

Organism: Danio rerio
Source: Alliance of Genome Resources disease annotations
Evidence codes: IEA electronic annotation

A cataract that has material basis in mutation in the region 2p12.

Associated genes (2):
- pax6b (paired box 6b): implicated via orthology, IEA based on PAX6 (Hsa)
- pax6a (paired box 6a): implicated via orthology, IEA based on PAX6 (Hsa)

Identifier: DOID:0110233
Synonyms: cataract 27 nuclear progressive; Cataract, Congenital, Nuclear Progressive; CCNP; CTRCT27; nuclear progressive cataract
Parent terms: is a genetic disease; is a cataract
